NR3C2 human tf ARCHS4 coexpression
Homo sapiens, Enrichr library ARCHS4 TFs Coexp

Set type: genes whose expression correlates most with the named gene across public RNA-seq samples
Resource: http://amp.pharm.mssm.edu/archs4

Genes (299):
MUC17, AQP8, FAM3D, RALGAPA1, ADAMDEC1, CEACAM1, NHERF4, VPS13A, KDM1B, NXPE2, XPNPEP2, HEPH, B3GNT3, PRAP1, LRRC31, HNF4A, NLRP13, SORT1, MTMR3, TINAG, PPP1R13B, VPS13D, ESRRA, C17orf78, MEP1B,
MGAT4A, HSD11B2, HHLA2, ABCA5, DSG2, CAPN5, MUC2, NEO1, NR1D2, LYPD8, TRIM31, CMTM4, LMTK2, SLC15A1, SDCBP2, SLC5A12, CLIC5, PHGR1, CDC50B, OGDH, MUC12, SLC4A4, TPD52, SYNPO2, MS4A12,
BTNL3, CA3, YPEL2, SLC26A2, FUT3, CYP2J2, MYH14, DOCK9, MALRD1, DPEP1, TM4SF20, SYNE1, CMYA5, TCEA3, HPGD, DUOX2, OTC, CAPN9, GDA, EPS8L3, NAT2, GCNT3, GNA11, RP11-400G3.5, CH17-472G23.4,
WASL, CLCA1, UGT1A5, SLC39A5, ATP10B, SH3D19, SI, SPINK4, ALDOB, PTPN3, LGALS4, BLTP1, RBM47, HSD17B11, FAM3B, SLC9A3, SELENOP, GPD1L, ARHGAP32, MAOA, TSPAN8, GGT6, SLC13A2, MYBPC1, VIL1,
AOC1, MTUS1, BTNL8, SLC51B, SLC26A3, GBA3, RETSAT, ITLN1, HTR4, ATG2B, TMPRSS2, MGAM, CCL25, SGMS2, MYO1D, GUCY2C, ATP2A2, ADGRG7, APOBEC1, ANPEP, SOWAHB, USH1C, CEACAM7, GUCA2B, KAT2B,
SLC46A3, DHRS11, XIRP2, TEF, AGR2, FABP2, NR1I2, ARHGEF12, ATP1B1, IGHA2, CPO, MEP1A, KRT20, ZZEF1, ATP8B1, CLDN7, SLC1A1, PPP1R3A, SULT1B1, SLC6A19, SYNPO, KCNJ13, ISX, CDHR2, TMEM54,
ACE2, ACOX1, HIVEP2, TFCP2L1, ITLN2, OLFM4, ATP1A1, DMBT1, NR1H4, ZHX3, VPS13C, PRR15L, TMEM238L, ST14, CDHR5, ERBIN, MUC3A, ATP8A1, MUC13, GUCA2A, EPB41L4B, ACSL5, RETREG1, MYO15B, UNC13B,
CES2, CDX1, PBLD, GBP3, DAB2IP, REG4, ABLIM1, PURA, SUCLG2, TRIM15, DCAF6, TRAK1, FABP1, PDE4DIP, LRRC66, URAD, CHP2, PLS1, KIF13B, AHCYL2, NRAP, KIAA1671, HNF4G, TJP3, SELENBP1,
CCDC68, ARAP2, MOGAT2, OBSCN, SOS2, CDX2, KIF1C, SPTBN1, PTPRH, NXPE4, SLC44A4, CYBRD1, ENTPD5, UBR3, CTNND1, RNF128, MTTP, ENTPD8, TMEM252, PRR15, NXPE1, SLC17A4, SLC2A13, KLF9, MTMR11,
PLEKHG6, C1orf115, ZG16, GIPC2, CA4, VILL, MKRN6P, DEFA6, TMEM45B, ADTRP, B3GALT5, C11orf40, LMO7, CGN, TMT1A, CLCA4, UGT2A3, CYP2C18, PARM1, TMIGD1, CLRN3, IHH, TUBB8B, POF1B, PPP1R14D,
SLC5A1, LPGAT1, ENPEP, SOWAHA, ADH1C, TFF3, AFF1, PPM1A, ABCG2, MYO5B, CDH17, GPA33, SVIL, FABP6, SLC10A2, TDP2, CDKN2B, HERC1, NEB, PCK1, GALNT3, FXYD3, ACE, SMPDL3A, CES3,
PATJ, RBP2, ARFGEF2, MISP, SLC7A9, LNPEP, AKR7A3, NEURL1B, LRRC19, PIGR, A1CF, UGT2B17, SLC9A2, CNNM4, FHIP1A, CAST, KLF5, FYCO1, MYO1A, PADI2, ST6GALNAC1, CCL15-CCL14, KIF13A, EPCAM
